Organism: Homo sapiens
Source: Alliance of Genome Resources disease annotations
Evidence codes: IEA electronic annotation

Associated genes (1):
- TRPA1 (transient receptor potential cation channel subfamily A member 1): implicated via orthology, IEA based on Trpa1 (Rno)

Further genes annotated to more specific terms (72):
- ACO1 (aconitase 1)
- ADA (adenosine deaminase)
- AGT (angiotensinogen)
- ALB (albumin)
- ANGPT1 (angiopoietin 1)
- ANGPT2 (angiopoietin 2)
- BAD (BCL2 associated agonist of cell death)
- BCL2 (BCL2 apoptosis regulator)
- BCL2L1 (BCL2 like 1)
- BMP4 (bone morphogenetic protein 4)
- CASP3 (caspase 3)
- CAT (catalase)
- CBLIF (cobalamin binding intrinsic factor)
- CCL5 (C-C motif chemokine ligand 5)
- CFTR (CF transmembrane conductance regulator)
- CLDN3 (claudin 3)
- CLDN4 (claudin 4)
- CNR1 (cannabinoid receptor 1)
- COL18A1 (collagen type XVIII alpha 1 chain)
- CYP2C19 (cytochrome P450 family 2 subfamily C member 19)
- EGF (epidermal growth factor)
- EGFR (epidermal growth factor receptor)
- F11R (F11 receptor)
- F13A1 (coagulation factor XIII A chain)
- FAS (Fas cell surface death receptor)
- FASLG (Fas ligand)
- FGF2 (fibroblast growth factor 2)
- FOS (Fos proto-oncogene, AP-1 transcription factor subunit)
- FOXO4 (forkhead box O4)
- GSR (glutathione-disulfide reductase)
- HLA-DRB1 (major histocompatibility complex, class II, DR beta 1)
- HMOX1 (heme oxygenase 1)
- HPGD (15-hydroxyprostaglandin dehydrogenase)
- HRH3 (histamine receptor H3)
- IDUA (alpha-L-iduronidase)
- IGF1R (insulin like growth factor 1 receptor)
- IL13 (interleukin 13)
- IL25 (interleukin 25)
- IL27 (interleukin 27)
- IL33 (interleukin 33)
- IL5 (interleukin 5)
- MAPK1 (mitogen-activated protein kinase 1)
- MAPK3 (mitogen-activated protein kinase 3)
- MEN1 (menin 1)
- MIR223 (microRNA 223)
- MIR29A (microRNA 29a)
- MMP13 (matrix metallopeptidase 13)
- MMP2 (matrix metallopeptidase 2)
- MMP3 (matrix metallopeptidase 3)
- MMP9 (matrix metallopeptidase 9)
- MUC5AC (mucin 5AC, oligomeric mucus/gel-forming)
- MUC6 (mucin 6, oligomeric mucus/gel-forming (gene/pseudogene))
- NOS3 (nitric oxide synthase 3)
- OXT (oxytocin/neurophysin I prepropeptide)
- OXTR (oxytocin receptor)
- POLE (DNA polymerase epsilon, catalytic subunit)
- PSMB9 (proteasome 20S subunit beta 9)
- PTGER1 (prostaglandin E receptor 1)
- PTGES (prostaglandin E synthase)
- PTGS2 (prostaglandin-endoperoxide synthase 2)
- SLC11A2 (solute carrier family 11 member 2)
- SST (somatostatin)
- STAT3 (signal transducer and activator of transcription 3)
- TEK (TEK receptor tyrosine kinase)
- TFF1 (trefoil factor 1)
- TFRC (transferrin receptor)
- TIMP1 (TIMP metallopeptidase inhibitor 1)
- TJP1 (tight junction protein 1)
- TNF (tumor necrosis factor)
- TRPV1 (transient receptor potential cation channel subfamily V member 1)
- VDR (vitamin D receptor)
- VEGFA (vascular endothelial growth factor A)

Disease: duodenum disease
An intestinal disease that is located in the duodenum.
Identifier: DOID:4072
Synonyms: duodenal disease; duodenal diseases; duodenum disorder
Parent terms: is a intestinal disease
Child terms with annotated genes: peptic ulcer disease (70); Duodenal Neoplasms (2)
